Organism: Homo sapiens
Source: Enrichr library ARCHS4 TFs Coexp
Set type: genes whose expression correlates most with the named gene across public RNA-seq samples
Resource: http://amp.pharm.mssm.edu/archs4

Genes (299):
ABCC10, ABCC5, AC007386.3, AC138969.4, ACAP3, ADCY6, AFAP1, AGRN, AKT1, ANKRD11, ANKRD52, ANO8, AP2A2, ARFGAP1, ARHGAP33, ARHGAP8, ARHGEF17, ATN1, ATXN2L, B4GALNT4, BCAM, BCAR1, BCL9L, BICDL2, BICRA,
BMP1, BRF1, C2CD3, CACNA1H, CACNB3, CAMSAP3, CAPN15, CATSPERG, CBFA2T2, CBX4, CCNL2, CD151, CDC42BPB, CDH24, CELSR2, CELSR3, CEP170B, CERCAM, CHD3, CHMP1A, CHPF, CHTF18, CIC, CICP14, CLK2,
CNOT12, COL16A1, COL1A1, COL5A1, COL6A1, CPSF1, CSNK1E, CTIF, CUL7, CUL9, CYTH2, D2HGDH, DCHS1, DDR1, DEAF1, DGKQ, DLG5, DLGAP4, DMPK, DMWD, DOCK6, DOT1L, DUSP8, DVL3, EGR3,
EME2, EPN1, ESRP2, ESRRG, F8A1, FAM171A2, FAM32A, FARP1, FASN, FBRSL1, FGFRL1, FHIP2B, FKBP10, FOXP4, GAK, GATA3, GDI1, GFOD2, GIGYF1, GNRHR2, GPC1, GPR173, GPSM1, GSE1, HECTD4,
HID1, HIP1R, HOOK2, HOXC4, HOXC6, HOXC8, IDUA, IGSF3, INF2, INPPL1, INTS1, INTS11, INTS3, IRAK1BP1, IRX5, ITPR3, KDM4B, KIFC2, KLHL17, KMT2B, KMT2D, LAMA5, LAMB2, LENG8, LMTK3,
LMX1B, LRCH3, LSS, LTBP3, LZTS2, MAB21L3, MAN1B1, MAN2B2, MAN2C1, MAP3K12, MAPK8IP3, MARCHF9, MAST2, MATCAP1, MAU2, MAVS, MBD6, MEGF6, MEGF8, MGRN1, MICAL3, MICALL2, MLPH, MRC2, MROH1,
MROH6, MTA1, MTCL2, MUM1, MUS81, MXRA8, MZF1, NBPF6, NCKAP5L, NCOR2, NFASC, NLGN2, NPDC1, NPIPA1, NPIPB3, NPIPB5, NRBP2, NSUN5P1, NUMA1, NUMBL, OBSL1, PABPC1L, PACS2, PAK4, PCGF3,
PCNX3, PCSK7, PEAK1, PEDS1, PHLDB1, PIEZO1, PILRB, PIP5K1C, PKD1, PKD1P1, PKD1P6, PLEC, PLEKHA6, PLEKHG5, PLPPR2, PLXNA1, PLXNB1, PLXNB2, POFUT2, POLR2J3, POMT2, PPP1R12C, PPP1R37, PRR12, PRR36,
PRRC2A, PRRC2B, PTMS, PTOV1, PTPN23, PTPN5, PTPRF, PTPRS, PXDN, RAB11FIP3, RABL6, RAI1, RBM28, RCCD1, RGL2, RHBDF1, RHOT2, RHPN1, RP11-1212A22.1, RP11-478B9.2, RP11-5A19.5, RP11-958N24.1, RPSAP41, RTEL1-TNFRSF6B, SAMD4B,
SBF1, SBK1, SCAF1, SCAMP4, SCRIB, SCRT2, SEC16A, SELENON, SEMA3F, SEMA4C, SERBP1P3, SGSM2, SH2B1, SH3GLB2, SIN3B, SIPA1L3, SIRAL2, SKI, SLC22A5, SLC25A29, SLC35E2B, SMARCC2, SMTN, SNRNP70, SPDEF,
SPIRE2, SRCAP, SREBF1, SRRM2, SSPOP, STC2, STRN4, SYMPK, SYNGAP1, SYT12, SYTL2, TAF1C, TAF3, TAOK2, TBC1D16, TBC1D17, TBC1D9B, TBX19, TBX2, TENM3, THBS3, TIMP2, TMEM132A, TNPO2, TNRC18,
TONSL, TRIM41, TRIO, TRPM4, TSC2, TTLL3, TTYH3, TUBGCP6, ULK1, VASN, WASH5P, WDR90, WIZ, WNK2, XPO6P1, ZC3H7B, ZDHHC8, ZMIZ1, ZMIZ2, ZNF316, ZNF512B, ZNF598, ZNF608, ZSWIM8

Gene set: PLXNA3 human tf ARCHS4 coexpression
